# LBD2 (AT1G06280) (part 2 of 5)

Organism: Arabidopsis thaliana
Source: AGRIS AtRegNet

DAP-seq targets, PMID 27203113, continued:
AT5G01850, AT3G59440, MBD10, NAC071, AT4G25730, ATMND1, EXL6, CYP706A5, AT2G01510, NRPD2A, RIC3, AT4G32760, AT3G19100, AT5G19510, AT3G60930, AT1G80850, AT5G37540, SULTR3;2, AT5G57785, AT1G64430, AT5G40670, RMA3, EMB3111, MYBR1, AT1G60750,
CSLG2, AT3G20975, UCC1, AT3G15395, AT4G05470, AT4G23590, AT3G47080, AT3G62650, AGT3, AT5G46530, PERK9, MRH2, AT3G06520, AT2G01480, AtPOT1a, SQE2, AT5G26330, AT4G02360, CXE18, FRD3, GSTU15, AT1G64880, AT3G47050, BPG2, AT2G13180,
AT4G33150, PAL4, CYP710A1, AT4G26675, AT3G12345, AT1G27640, AT3G56140, AT1G80000, AT3G56270, CDPK6, AT2G24240, AT1G11940, AT1G27120, AT5G07730, AT5G67460, RPH1, AMT1;3, AT5G61720, GLP5, NAD-ME1, AT5G15220, AT5G14710, AT4G35380, AT5G48650, AT1G03365,
AT1G80220, TIF3H1, RACK1C_AT, AT5G08720, ATWHY2, AT1G15825, AZG1, CLPP5, PFK1, DAW1, AT1G55210, LINC2, AT1G80870, AT3G28412, AT3G01060, AT4G12450, AT1G32690, AT3G23420, AT5G45640, AT1G70550, AT2G41470, AT2G23390, AGP12, PSAE-2, AT2G47360,
HTA8, AT1G17232, AT1G69350, AT5G63960, AT1G10160, AT4G11911, AT4G28020, AT5G58120, AT4G36791, AT2G19180, AT5G18550, AT1G12845, AT4G06700, PBD1, AT4G24610, AT4G29690, AT5G45210, AT3G51000, AT1G06420, MGD2, SDG20, AT2G40240, AT3G52520, AT2G17680, AT1G63290,
AT4G18570, AT3G09890, ADT4, AT1G76965, AT2G01310, AT2G16230, AT5G55670, VGD1, S1P, MYC4, AT5G59650, AT2G27900, BAS1, PGLCT, AT5G07970, AT2G22807, AT2G45700, UNE18, AT2G03690, AT2G07170, SPL2, THI2.1, AT5G49950, AT3G49440, AT1G20530,
HPY2, AT5G15910, ERD7, AT3G26770, IRX14, AT4G02650, AT5G50410, AT4G38225, AT5G10070, AT3G01750, ACA7, AT4G19970, AT3G23900, AT2G47830, AT5G22840, AT3G20870, AT1G71410, A7, AT2G05760, LGT9, CYS1, AT3G16851, AT5G08390, AT5G62660, AT5G45360,
CYP71B25, AT5G42950, AT5G01590, AT1G70570, AT4G39190, AT4G03565, MYB55, CDS4, BRI1, SULTR3;1, AT3G28330, AT1G30990, AT1G34050, AT5G21900, PUCHI, FRL2, AT5G62210, AT1G27620, BEN1, UBP14, AT4G08160, AT5G01712, AT3G58770, UMAMIT28, NOL,
AT5G53880, GLT1, AT2G44400, AT3G27270, TCP15, AT1G55090, AT4G16442, AT3G25790, AT5G09850, P4H2, AT5G41835, AT5G39880, AT5G64230, AT1G77930, AT4G20340, EMB3131, AT5G39090, AT1G21480, PGSIP1, NUDX19, BCCP2, AT3G57450, ARF2, CSLG1, AT2G30350,
AT1G22190, ORA47, OXS2, AT3G18250, AT3G29375, AT4G22750, AT5G65960, AT2G12461, AT4G15070, AT1G16022, PYL10, UGT76B1, AT1G14345, AT5G37790, AT3G44805, TLP9, MPK5, HSL1, PGLP2, AT3G59415, AT3G02790, AT3G09060, CYP76G1, AT4G10970, VIM5,
CKX1, AT3G10980, AT2G20950, AT2G24255, AT3G19274, AT1G73200, PDLP2, AT3G02690, UMAMIT9, AT2G38304, SGA2, AT3G15260, AT1G17820, PGR5-LIKE A, MUG4, RIP2, FMN/FHY, SNRK2.5, AT5G36210, FAR8, AT1G72430, CMT3, AT3G46540, AT3G27416, CSLA01,
ATPD, AT3G13370, AT1G54035, AT4G08540, APS3, AT1G32140, AT2G01010, AT1G66300, AT5G59130, IRX15-L, ATL2, CNGC3, AT3G46668, ABCG25, NPC1, IDD2, SK3, AT1G29220, AT1G29880, AT5G67130, VPS41, AT4G22530, AT5G47600, AT3G51130, AT2G36140,
THAS1, AT1G16445, AT3G13062, FBS2, AT5G09700, nMAT1, PCS1, AT5G62830, AT2G28720, AT2G04490, AT4G16810, AT2G37660, BME3, GT18, RABA4E, AT3G22520, ARFA1F, AT1G72840, KEA5, AGP27, ATMPK8, AT2G32790, AT1G75770, AT5G10780, HYR1,
AT1G21327, AT4G39970, AT1G79130, AT5G51140, AOP2, AT5G46170, AT2G01080, EMB1006, SQP2, SCO1, BBX30, AT5G56040, AT3G10030, ALDH2B7, AT5G07810, MGT9, NAKR1, F3H, AT5G55180, AT3G27555, AT4G34920, MIR168b, AT1G56090, UGT75B1, AT1G01940,
AT5G13140, AT3G57890, AT4G30630, LHT7, AT4G30310, STT3B, MYBL2, AT1G76878, AT4G20290, EIR1, AT2G47530, AT5G65850, ABCG18, CYCD7;1, LUT1, AT1G19370, AT1G01980, GH9C1, LRX3, AT3G11890, ELI3-2, AT4G31100, BRXL1, AT2G42550, PDCB5,
AT1G69485, AT1G56100, AT1G14460, AT5G65340, AT5G25422, AT5G51500, AT2G32490, AT1G72510, AT2G34910, AT5G66860, AT3G09180, AT2G41610, AT4G30260, AT1G24530, AT1G06990, CYP706A4, AT2G14090, NCED9, AT5G40600, AT5G25300, AT3G50800, AT5G01750, AT1G68630, AT5G22580, AT5G14370,
AT2G43320, AT2G45750, ADS2, ELF4-L1, EMB2769, AT4G34450, GAD, ALDH2C4, ABO1, PELPK2, AT3G27050, AT5G16210, AT1G69900, AT2G32870, MAC3B, PDE318, EMB2756, DiT2.2, AT5G56900, LPR2, AT3G54400, AT4G25980, AT5G27490, AT2G19400, AT4G35295,
SBTI1.1, ATPP2-B3, RABE1c, AT1G80170, AT2G36571, AT5G66930, NF-YB6, FBS4, AT1G55430, AT1G74870, AT5G20870, TPD1, AT3G58510, TRFL1, AT1G76910, AT4G21020, ASL9, ACX4, AT2G41960, AT2G38500, AT3G16650, AT1G27530, AT1G52610, AT1G67640, AT4G25280,
LBD39, AT5G48560, AT1G51980, PDE247, ILL1, TY1, AT4G29120, AT3G11130, bHLH115, NRT2.5, NIT1, GPAT3, AT5G13260, EXO70H1, AT5G47818, AT1G52380, AT1G50720, AT1G65270, AT3G62725, SNM1, AT5G66940, AT1G75580, AT5G58900, AT5G10970, AtSPO22,
BCAT-2, AT3G55690, SUS4, AT5G59190, AT5G38060, AT5G53030, AT2G27140, AT5G23130, AT3G56550, AT1G51930, APRR2, AGC2-1, ABCB21, AT1G21770, STS, AT1G07885, SMC3, AT2G02023, AT3G50674, AT2G19270, AT2G25735, PNM1, AT1G79080, DIN9, GYRB2,
AT3G48120, AT3G54310, AT1G68850, AT4G00750, AT4G12590, KIWI, AT4G29980, AT2G31820, AT5G48960, SMO1-2, AT5G43530, AT3G62120, AT1G69160, AT5G37470, TPR15, AT1G30240, STP14, AT3G12970, TH7, AT3G13882, SEH, TIFY8, AT2G21630, FAR6, EMB2773,
CAX2, AT3G58760, AT5G45085, DEL2, PLSP1, CUC3, AT4G27885, AT4G37895, RDH2, AT1G79520, AT5G14770, STP1, AT4G33670, AT1G23100, AT3G18840, RLF, AT1G64910, CCP3, AT1G70130, IBR10, AT4G39670, KOR2, PAD3, HCF107, AT3G24360,
HPR3, IPT5, AT3G01630, RGTA1, PRA1.G1, AT1G72200, AT5G08240, AT5G17847, XTH31, TOC33, ATARCA, PGR3, AT3G21290, AT5G24690, CYP77A6, AT5G03430, MMP, AT3G62560, GLTP3, SPA3, AT5G56368, AT3G42860, AT1G24040, AT2G43990, AT5G15050,
AT1G10390, AT5G20110, CLPP4, AT2G46192, AT2G05410, GAMMA-H2AX, AT1G04590, LFR, AT2G44920, AT5G03010, AT5G24320, AT3G54040, EMB1687, BZR1, CRK23, SERAT2;2, ASL15, AT3G54360, AT5G60090, AT3G55590, NAF1, AT2G47850, MSH3, NAC058, AT5G60978,
AT3G21755, AT2G34010, AT3G03060, AT3G17460, AT3G25590, AT4G14280, AT1G29270, AT5G26800, AT3G62570, APEM9, AT4G13490, XYL4, AT1G16520, MEE31, ATE2F2, AT1G06002, AT1G55930, AT2G40270, HAG2, TOM22-V, DWF1, CRK38, MEE18, AT1G28140, TPC1,
AACT1, AT3G57460, AT5G12470, SEP1, RPL12-C, GL3, NBP35, MYB77, ERD2, MC1, AT5G51900, TPR6, AT5G64540, HLS1, AT1G73170, AT3G60960, AT1G71430, AK-HSDH II, GGH1, AT2G43870, VAMP713, HGO, AT4G17940, AT2G40980, AT5G09390,
ENT7, AT3G60440, TROL, BLOS1, AT1G61620, MCM2, AT4G36988, AT2G02148, TT12, AT1G14048, FDM4, AT1G38131, WOX10, PAP6, AT1G53640, AT5G41140, AT3G07195, AT3G04854, AT3G07620, GGT1, AT3G16370, GH3.1, XCT, AT1G33102, WRKY75,
EOL2, AT5G64270, AT4G34170, UPP, RLK4, HMA5, AT1G54840, HAM2, AT5G35090, NYE1, AT2G37020, ORP1C, Hsp70b, AT3G55180, OASB, AT4G16380, AT4G14240, IAA16, AT5G34930, AT4G02140, AT1G75530, AT3G59310, AT4G32800, AT2G22760, NFS1,
AT1G14220, AT5G26760, AT5G16880, EXO70H3, AT5G67000, MIR394a, AT3G47190, AT3G12830, ARL1, AOX1B, AT4G29780, WAK4, AT1G12450, AT2G45320, OPT4, AT4G17830, EDA36, AT5G41020, AT3G48600, AT4G18060, AT1G10020, AT1G03730, AT5G38350, CKX2, AT4G17920,
AT3G26730, AT2G30680, AT1G77370, AT1G44770, IOS1, CSLA14, CKA1, AT1G67760, AT2G46170, AT2G45300, ARI9, PUP14, AT2G24020, AT1G31750, AT4G01400, AT1G66940, DPL1, CPK13, AT1G20030, AT3G08930, AT3G18050, CYP81D8, LHCB3, AT2G29360, SDE5,
RPK1, AT1G02460, AT5G40690, AT1G76700, AAE5, AOS, AT4G14104, AT1G48580, AT2G44700, AT1G12730, AT2G27060, CYSC1, AT5G27980, AT5G48270, AT1G32700, AT2G34357, AT5G02280, TOM3, AT5G22970, AT3G44326, AT5G65370, AT5G14920, AT3G62810, SCE1, scpl2,
AT1G75210, DOG1, HB22, HTA10, AT3G10590, WRKY46, AT5G59000, ABCG24, FTSZ1-1, PRK6, CRR28, AT1G75860, AT3G48970, AT3G44240, GEX3, ABCG4, AT5G58820, AT4G36770, SCC3, AT5G02050, CYP98A8, AT5G65495, PAP26, ABCB28, MOD1,
AT1G77765, AT3G60850, AT3G12440, VAMP727, CLPB3, AT5G44260, AT1G53080, ADF9, ROC3, CHR24, UBC10, AT2G32645, TERT, Phox1, FTIP1, AT1G05210, RR2, FTSH12, AT3G03570, AT3G25120, PID, AT2G25650, NAC077, AT5G50120, AT5G17010,
AT5G51845, AT5G51530, AT3G49540, AT3G29725, PERK10, PLDGAMMA1, GSTT3, EMB3119, AT2G29610, GSL05, AT2G33850, AT5G08450, GRP16, SHD, AT3G22020, BLH4, AT1G12030, AT2G27940, AT4G26620, ATK4, AT3G29776, AT5G52050, WRKY51, AT1G68585, NADP-ME4,
AT3G24860, MKK7, AT3G54925, AT5G25580, AT1G16510, LECRKA4.3, AT1G48590, AT4G21740, TRM20, AT1G79260, ABCA5, PIP2A, AT4G03020, AT1G50690, AT3G57010, AT2G25380, AT4G30230, GGPS2, AT1G50040, EXPA1, AT5G11650, AT5G19120, AT5G37310, AT5G17910, AT2G44940,
FBH4, LDA, AT5G54300, AT1G14430, COW1, AT3G62000, HMGA, CIPK16, CYP705A9, AT3G01880, CSDP1, AT5G42960, SCPL49, AT5G51795, AT5G46720, CYP77A4, MOT1, AT3G45638, AT3G55240, HD1, AT1G04360, AT4G17680, AT2G39490, PIP2E, AT3G11850,
AT4G34480, RHB1A, MEB2, AT2G13665, PP2-A13, AT4G32230, AMR1, AT2G42005, ABCI12, AT3G45570, MIR164b, PLC9, AT5G13845, AT2G39390, AT2G25800, AT5G45500, AT5G66660, HIPL2, AT2G35070, IVD, AUG5, AT2G25970, AT3G53840, AT1G32740, AT4G04760,
AT5G19440, PME2, COI1, AT3G53950, AT1G07728, AT1G62350, AT2G21130, AT5G05020, AT2G43770, AT3G59170, AT4G31360, APRL5, AT4G00040, AT1G61960, AT1G04625, sks16, AT5G14130, AT2G34510, AT3G20350, PRP1, AT3G18777, AT1G80580, AT4G23432, PERK2, PRH75,
CYCB2;3, AT1G72210, GPP1, AT3G21380, SRS4, DOF2.4, AT5G29560, AT1G52000, AT1G31710, AT1G05920, AT4G20980, CM3, SWI3C, STY8, ACX3, LSF2, PME61, AT2G04220, CPL5, AT1G67325, AT5G21940, AT5G51110, AT3G49051, AHG2, FT,
UGT73B4, AT1G30320, DDB1B, AT1G54050, AT3G26590, AT2G01008, BAM2, AT1G17620, NRPD2B, CRR4, EME1A, AT4G19760, CYCD3;2, AT3G09760, ARF10, MIR418, AT5G62260, AT2G44380, 3BETAHSD/D2, AT1G11230, AT4G22066, AT1G79990, AT2G32600, MS1, ATG3,
CYP76C1, AT3G27520, AT5G12240, AT5G58640, AT5G10310, AT2G44581, AT4G00232, CHR4, ATG2, AT5G44230, MYB4, AT5G39030, AT3G19690, BIM1, AT1G02405, AT1G63230, AT1G51200, CIPK26, AT1G08760, SAG20, AT5G65840, AT1G59860, ZFN3, AT4G19150, AT5G03600,
EPS1, AT1G31760, AT5G28280, BAG5, AT2G33360, SULTR1;2, HEC3, SLAH2, NFD6, RUS1, AT3G59160, AT5G18255, ML5, AT2G16310, AT2G43340, SMT2, AT3G19410, AT3G50370, NUDT24, AT3G20510, AT3G44190, RHM1, PPC1, AT1G11320, FBA5,
AT1G12015, AT2G35850, PARVUS, AT1G19650, AT4G36010, AT4G35270, AT5G55860, PLA-I{beta]2, AT5G18340, CRF5, AT5G14890, AS1, AT2G17740, AT2G04250, AT2G47370, AT3G60710, AT1G23465, ALB1, EER4, BRL2, TRM14, AT1G27900, RABA6a, FBA4, RALFL22,
AT4G15120, SCR, AT1G70080, AT1G72620, AT5G10350, FUS3, AT5G63130, AT3G03626, AT4G19460, SDF2, AT4G35500, AT4G17150, AT1G15010, AT5G02230, AT2G33180, AT1G31220, AT4G21192, GPAT8, AT1G65690, AT1G30700, AT5G41680, AT5G37870, AT5G19890, VIT1, ERF71,
BIG, AT1G36350, AT1G11740, AT1G21920, KCS10, LAC12, AT2G01240, AT1G14580, AT1G01570, AT4G03150, AT3G57480, AT2G38260, AT5G05180, LAS, AT3G15830, CDF1, AT5G67390, AT5G45180, AT4G21700, TTN5, FdC2, AT2G47150, UGP3, CYP86A4, PIN6,
AT4G18422, AtPOT1b, MC3, AT4G37520, AT1G31310, AT5G43400, VIP5, AT1G27610, SAUR24, AT1G72220, AT1G75880, ATB' ALPHA, AT4G20760, CLF, PAO3, AT3G10330, AT2G41360, AT5G62970, AT1G15840, M10, NPC4, MAPKKK21, OTS2, AT4G15980, AT1G67950,
AT5G44080, AT3G43670, MEMB11, AT1G30475, CIPK19, AT1G68580, AT3G14880, IRX9-L, GPRI1, AT4G01270, AT4G31070, AT5G55100, AT3G43660, AT4G14930, AT4G38070, AT4G12750, AT1G20640, TBL43, AT2G20030, AT5G14280, TCP11, AGP18, FAF4, MYB4R1, ABCI19,
AT5G06660, AT4G16510, TCP1, AT3G51670, PTAC16, AT3G13845, CLPB4, PRA1.C, PHT2;1, BRXL4, AT5G13970, PMI15, AT5G48750, AT3G51710, PP2A-4, ADC2, NSH4, AT4G10440, AT1G29680, CLE6, AT1G59722, GRP17, AT1G56080, ARP6, AT3G29775,
AT1G13360, FRB1, AT1G31940, PAT1, RAT5, AT5G54930, AT1G78400, AT5G45510, CDKD1;3, WRI4, AT2G46780, AT3G07810, AT5G23170, AGF1, Mik, AT1G03650, AT2G15260, STN8, AT3G43654, CNGC7, NodGS, AT5G08250, AT5G49280, AT2G35900, AT1G20100,
AT1G52210, RUG1, AHL22, AT5G02370, TIP5;1, AT3G47040, SAG12, AT3G55390, UBC12, AT3G08990, AT1G12760, WIN1, AOX1C, WHY1, CDKB2;1, CRK21, AT5G51630, PEPKR2, AT2G48060, PDLP3, AT1G20300, AT2G03240, ASN1, AT2G17880, AT3G52110,
RABB1C, NDB3, FD, AT1G30690, AT1G12380, AT4G36980, EARLI1, AT5G27370, AT5G04730, AT2G41550, RLP57, CP29, AT1G68400, AT1G53190, AT2G29970, MAN7, MSD1, AT2G41790, AT5G14140, ACP4, AT3G07930, ENODL14, RHA1B, TMAC2, AT5G52420,
AT5G22200, AT1G63880, AT1G48550, UBC7, AGP25, FBL17, AT5G58720, GLDP2, AT5G14260, MIF1, AT1G14890, MUB4, DCI1, AT5G48730, PP2-A4, LBD25, AT4G15150, AT3G59845, GSTU5, ARR3, DELTA-TIP, AT3G61550, AT1G74400, RAP2.2, AT3G53590,
AT5G50130, AT5G22390, AT2G17760, LBD22, TTG1, AT5G18900, AT2G03667, AT5G50170, SDR3, AT3G43750, FRO1, AT4G14470, NdhM, HHP3, AT5G15060, AT5G27889, ESM1, PBCP, AT3G05300, AT2G38150, CRY2, RTFL11, AT1G65070, AT5G64910, CHAL,
FAD2, HD2B, AT4G39580, DCF, SAUL1, AT3G45230, HTB1, AT1G28180, AT2G44730, AT4G08240, CYP78A7, AT3G61670, AT2G35736, AT1G19320, MOS6, NUDT17, AT2G24650, AT5G60260, AT3G11350, ERF6, PIF3, AT1G72230, CAX1, ERF-1, AT5G25590,
RLP9, AT2G44360, AT4G19070, CKX5, AT3G55780, AT3G60910, AT2G40580, AT3G60972, AT2G47120, AT2G37555, AT5G20390, AT1G12340, AT1G79910, DOX1, AT3G08960, AT5G16285, AT4G40070, AT5G10190, AT5G09570, AT2G33550, AT1G07080, AT2G23450, SS3, CUL1, ARV1,
UPS2, CYP71A26, AT4G11560, SD2-5, SWI3B, AT1G75490, XTH8, AT5G16590, AT3G15410, PLL2, AT1G79870, BES1, ATG8G, ROPGEF4, AT1G17360, hemb2, COBL11, GSTU13, AT1G03580, FAB1C, GATA4, ULP1D, LTPG2, scpl23, AT1G05870,
LCBK1, HSP23.6-MITO, MEE12, PMEPCRF, STY2, AT2G33160, AT2G47310, AT1G07705, AT3G49770, AT3G06660, EBS3, AT1G49560, AT2G31590, AT5G15240, RMV1, PSBR, AT2G38950, AT4G15390, AT1G36980, AT2G26970, OEP16-1, AT5G44569, CYP81K1, AT1G67900, PDS1,
AT2G35810, IQD27, AT3G06130, AT5G57670, PMM, AT5G61610, AT5G17980, AT2G25790, RLP55, AT2G01710, AT1G01810, ILL6, AT5G03610, AT5G22540, AT4G10890, AT2G18340, WAKL1, AT3G29630, MIR397a, MEE9, AT1G70518, AT1G10385, AT1G70720, AT1G34150, AT4G18950,
RSH3, AT1G51540, TOPP6, AT4G02610, AT3G47940, MCM10, AT4G27050, JAZ10, BBX16, RECQ4B, AT4G18282, AT5G25070, CYP51G1, AT2G17140, AT3G27110, TO1, WRKY14, AT1G50140, RALFL33, AT2G01260, RPL12-A, NFXL2, MLP-300B, AT5G15080, ADR1-L2,
AT4G10750, EXPA9, VHA-C3, AT5G20890, AT3G12840, ABCG14, AT2G47540, ERD5, AT5G38197, AT3G62780, AT3G46260, RFC3, AT5G58110, HIT1, AT4G20830, FEY, AT1G70480, MYB11, AT4G38040, AT4G11870, AT5G67640, QSOX1, RHA1A, AT5G04020, PAC,
AT2G36885, AT2G36510, AT3G42630, AT2G20350, AT1G78790, TGA6, AT3G28600, AT4G01200, AT1G57540, UBC22, AT3G45540, AT3G62790, AT5G67490, AT3G29156, SKS6, IBS1, ACLB-2, HCEF1, PUM22, AT1G11930, AT3G27250, FUS5, AT3G27410, TBL41, AT1G19430,
AT3G53402, ERMO2, AT1G74820, ACD11, AT5G20560, AT1G15165, AT5G03380, AT1G78640, AT5G08460, AT5G18525, AT2G34210, PDIL1-2, AT5G50930, MIF3, AT4G39790, AT4G21910, AT2G15555, AT4G03115, CLC-E, SVR1, AT1G64700, TLP10, EULS3, CYP709B2, XT1,
AT1G03540, PUB14, LSM8, AT1G21730, AT4G05018, STO, AT1G79540, AT1G66130, AT1G26880, AT4G24130, AT4G02655, AT3G15710, AT4G00300, IAA1, AT1G50050, MIR779, AT3G08762, AT4G39570, AT5G14590, AGP23, AT5G26300, NRPB2, GT13, MCCB, MSH6,
AT5G64501, AT3G33055, AT1G77770, AT3G18790, AIR9, NHX6, AT3G49668, NIT3, AT2G02210, NGA1, F8H, MBF1B, AT5G19960, NHX8, AT4G29950, AT1G70970, AT2G18920, AMS, Fh5, AT5G41320, MAP70-4, TT7, AT1G07030, AT4G38640, AT3G05220,
SERAT2;1, AT4G16155, AT1G32250, RABE1b, AT2G47870, AT1G30910, GRP5, ARI6, GSR2, LCD, AT1G46552, AT4G24175, AT1G04171, ATPMEPCRB, GTE7, SK19, AT5G27020, AT5G56050, SK5, AT1G78830, ALMT9, PAH1, AT4G18395, AT5G51310, CPR1,
SCY1, AT4G01810, CYP86C1, MYB80, AT2G01810, AT5G07960, AT5G17070, YUC4, AT1G24159, AT4G24300, AT1G25472, AT2G35490, EIF4A-2, AT2G16980, AT5G60760, PS2, WLIM2b, SADHU5-1, AT2G19460, PRS3, IPMI1, AT4G37295, AT1G01630, AT5G41970, AT5G23110,
GSTZ1, NPR3, AT1G16600, AT3G43110, AT3G50650, AT2G01554, AT1G30200, SGR9, AT5G18370, HAG1, CYP96A5, LARP6c, ENGase85B, EIL1, AT4G08867, AT1G62770, AT3G59980, AT3G07310, AT2G45610, SEOR1, AT3G19620, ENODL1, AT4G28790, AT3G33530, AT3G27886,
AT4G08210, AT3G46310, AT1G55680, ACS10, TTL3, AT1G12600, GCL1, AT3G49790, PDLP6, AT4G14970, AT1G28390, AT5G50350, ABIL2, NTF2B, AT5G37280, WRKY35, AT1G80200, AT1G17345, PMAT1, AT3G17830, SRF6, AT5G40060, AT5G44310, AT4G00530, CSLE1,
AT4G18920, AT5G52355, AT5G27930, MYB70, AT5G09760, CYCA1;1, AT5G40860, AT1G02681, SUFE2, SHS1, AT5G58005, ARLA1D, AT3G13650, AT3G46280, AT2G43730, AT5G66470, AT2G17580, GTL1, SUVH2, AT3G63020, AT1G50130, AT5G12400, AT2G45920, ACBP4, AT2G39850,
CAND1, AT3G06770, AT3G22230, AT5G03980, AT2G02050, AT2G19910, AT5G10760, CYP714A2, MYB116, AT3G20395, AT3G04220, AT5G38400, AT4G29276, AT5G67630, AT1G68940, AT5G50330, AT1G74330, AT2G42300, PARP2, AT5G39970, AT3G27220, AT4G09160, ARP5, AT5G51540, AT2G39630,
AT1G30140, E1 ALPHA, AT4G01230, KCS16, FPA, GLC, AT2G46160, AT2G42730, OTP84, SHV3, AT4G27790, RD20, delta-ADR, SYP72, AT3G18230, MYB37, AT2G41830, AT1G12800, NDPK2, MTHSC70-2, AT3G09020, ASIL2, AT1G73700, AT5G41120, AT4G13040,
MPK15, NPGR2, AT5G01881, ALS3, AT5G12270, PIMT2, AT1G30660, AT1G11684, SWEET12, TPR1, AT3G01660, TLP4, AT4G25870, alpha-ADR, AT4G08850, AT5G63380, NRPA2, AT4G39470, CMPG1, COPT1, AT1G71370, AT1G49790, AT4G32285, AGC1.5, AT3G01450,
ROXY1, AT1G01760, AT5G49040, SOM, AT2G36210, AT3G21660, AT4G26240, JMJD5, FHY1, AT3G24130, DGK1, AT1G51805, AT2G17787, AT2G10265, MIOX4, PUM23, LPR1, AT2G42910, BETA-OHASE 1, AT4G30540, HSL2, CIPK25, AT3G04760, AT5G16375, AT2G24960,
FD1, AT1G48740, EDA3, AT4G02900, HDG1, AT3G01820, ADNT1, AT2G35420, SPPL2, GATA6, AT2G07811, AT1G75890, UCC2, FLA9, AT2G29800, TAAC, AT5G64490, AT1G18740, TPS12, AT4G13110, AT5G28040, LCR68, LCR15, AT1G33760, UTR3,
AT3G13680, AT3G07350, RD28, AT1G67400, AT3G45030, AT5G54240, AT2G02750, SOUL-1, AT2G26940, EDD1, AT4G17765, AT4G31200, AT3G28720, AT1G32420, AT3G04600, PUP17, LON3, AT3G08670, MPK17, AT5G02570, AT3G26510, AT5G39560, AT2G35910, AT1G79630, UVH1,
AT4G28030, AT4G14720, AT4G09420, AT4G24973, AT5G09880, AT3G15200, AT3G54470, QKY, BPM3, ACS5, AT4G23930, UGT76C2, AT5G65250, AT1G69572, AT4G08351, GAE2, ATA1, TTL1, AT3G22133, TBL32, SWN, AT3G30580, AT4G11320, AT2G07738, MYB89,
LHCB2.3, DMP7, AT2G13975, AT2G28400, AT1G11880, CID4, SAP, AT5G05250, GTE4, AT5G66770, EMB2083, AT5G62560, AT5G44050, MRPL11, AT5G61800, CPK32, MOS11, AT4G29650, AT2G11820, AT1G72850, AT1G72190, AT3G58930, AT1G14260, ATBETAFRUCT4, ABA4,
AT5G20370, AT1G77730, AT5G27860, TFIIS, AT4G15740, AT1G67470, AT5G44894, Hrd1B, AT5G62580, WDR5b, XTH29, AT1G65130, AT3G49950, AT1G56030, AT1G59740, RNEE/G, VIM1, AT5G16470, AT2G46600, ATL63, MIZ1, AT1G29290, AT4G08395, AT5G64401, AGP15,
AT3G60480, ZFP6, AT5G01940, AT3G48205, AT1G05040, AT2G43090, AT1G68200, AT1G71970, AT3G01270, GAPB, MEE40, HB6, CALS1, CYP704A1, RAV1, HA8, JAZ3, AT1G11090, XRCC4, AT2G41670, PSAT, HDR, AT3G63210, HAE, AT5G15980,
AT5G03110, TPPJ, AT1G78990, AT2G07835, SAY1, AT5G61350, AT1G20990, AT4G37900, AT2G33350, RLP30, SIK1, AT3G06760, AT1G51350, RAD23C, AT2G26920, AT5G51170, AT5G01420, AT5G15581, AT5G16950, SBT1.3, KCS6, AT3G16415, AT2G02510, AT4G33500, AT5G11090,
AT5G46595, CDKB2;2, AT3G10610, AT2G21920, AT5G18040, AT5G02140, KAT1, AT5G47550, AT3G09040, AT5G63520, JAL23, AT3G16600, MCT1, AT1G11010, PPDK, AT2G34970, RFC1, AT2G18480, HCF208, SP1L2, AT2G19410, AT4G32020, AT5G65820, AT4G21445, AT5G42880,
XTH13, AT2G37240, AT4G01960, ABCG10, AT5G25170, AT4G19130, AT4G23882, AT3G51320, AT4G13210, AT3G59120, AT3G60470, AT1G13820, AT5G54400, AT4G10490, AT2G14930, AT1G63870, FBH3, AT1G71180, AT2G19280, GRI, AT2G25610, FOLK, AT4G20160, AT2G36180, TIR1,
AT1G21290, AT3G07540, UBP27, AT5G54660, AT2G43620, SIP2;1, IMS1, AT1G19968, AT2G37730, NSP2, AT5G25320, TIP2, UGT72E2, AT2G41082, ITPK1, ATH13, AT5G67200, ACO1, ATU2AF65A, AT4G31310, AT4G35785, TSC10B, AT5G42290, AT4G06599, QUA1,
AFB5, UGT71D1, AT3G61770, AT1G55440, LAC1, AT5G26730, AT3G58430, AT1G07160, AT5G13200, AT4G33620, LAZ5, AT2G42230, LEA14, VPS45, AT3G04900, AT5G12930, AT3G48800, AT4G33905, AT3G23040, GDU1, AT2G28090, IGPD, AT3G51660, TLP6, AT3G60670,
AT2G41800, AT1G06690, GLR3.3, AT1G78895, AT5G27920, KLCR1, AT1G68552, AT5G39535, FH6, FDM5, ckl10, AT2G14245, MEE23, AT1G10400, MIND, ALA2, ACL, CYP705A24, AT1G15870, FKBP53, IMPA-8, AT4G20230, AT5G57570, AT3G01410, AT1G76670,
CVP2, AT3G18560, MIR166g, AT4G15710, AT4G01670, DXPS3, AT4G27350, Tic20-II, CYP702A8, AT3G49160, SPHK1, AT3G54160, PSKR1, AT1G34340, CPK16, AT1G26450, B120, PI-4KBETA2, AT5G02244, AT1G66345, SR45, AT5G40590, PMSR2, AT3G28321, AT2G05120,
EML1, TBL3, EXO70G1, YSL8, IDD12, AT2G22821, AT5G66650, WRKY17, PEPR1, AT1G62030, AT4G15260, AT5G40490, AT2G21160, AT5G42010, AT2G17410, AT1G68180, RAN-1, AT4G18540, CARB, AT5G51800, AT3G52800, AT1G23280, RSW10, AT4G20390, ABCB3,
KUP11, AT1G53770, KTI1, AT3G23470, AT1G09580, AT1G71850, AT3G21770, AT4G10596, AT4G09870, AT1G14810, AT4G29400, AT3G25290, AT1G16790, AT4G37409, LLG3, S6K2, TOE2, AT1G54660, SECE1, AT3G56930, AT5G27690, AT4G02715, BGLU42, AT1G03340, AT1G52130,
AT5G49850, NIT4, YUC5, FTSH11, AT2G37700, COBL5, BBX9, AT1G67510, AT5G60650, AT3G23770, AT1G15230, AT4G02930, AT5G17460, AT5G33405, AT5G08560, HTA7, AT4G27435, APG1, CASP, NHX4, HYD1, AT5G09310, SYTC, AT5G57700, AT4G28070,
AT1G07040, AT5G60990, AT4G35030, BAG1, ABCB23, AT1G68380, AT5G49220, AT5G41130, AT4G30180, AT5G01170, TBL8, AT3G29791, AT2G20724, SSL1, AT4G34960, PEX11B, DMP2, SK32, HB-7, AT3G17640, EXPA5, SPX3, AT1G36070, AT2G40910, AT3G04130,
AT1G74250, AT3G44710, AT5G28180, AT5G06410, AT1G75610, MDP40, TRM17, AT5G22930, SFH12, ALE2, AT1G68470, G3Pp1, AT1G29025, AT4G22020, LBD7, AT5G46230, AT1G52320, AT4G21240, AT5G28237, AT1G17450, EXL5, AT1G01320, EXL4, AT1G28327, AT4G02190,
AT1G56150, ddf2, JOSL, AT5G06270, ASP1, AT4G12150, REP, AT5G49448, AT3G14750, AT3G24570, AT3G62840, sks9, AT1G69587, AT4G37090, AT5G38640, AT1G70949, GAUT13, AT5G36270, PTL, AT2G23530, XK-2, SPL10, BMY2, AT3G52440, ACR1,
AT3G12880, AT1G74360, MIR171c, SWA1, TUA1, AT5G01210, SUVH1, AT4G12980, AP19, WRKY65, SIAR1, UGT71C3, AT3G63290, AT5G06540, AT2G05720, AT4G10540, IQD7, AT1G76880, AT2G38070, AT3G10760, AT1G05380, AT3G43990, AT5G15480, AT2G17010, AT1G06240
